Cell type: Muller cells, Muller glia
Species: Mus musculus
Database: singleCellBase
Subtypes: Muller glia cells
Papers: Gene regulatory networks controlling vertebrate retinal regeneration | MicroRNAs miR-25, let-7 and miR-124 regulate the neurogenic potential of Mu_ ller glia in Mouse
Tissue: Muller glia

Markers, PMID 33004674 (3):
- Abca8a (ATP-binding cassette, sub-family A member 8a)
- Aldh1a1 (aldehyde dehydrogenase family 1, subfamily A1)
- Kcnj10 (potassium inwardly-rectifying channel, subfamily J, member 10)

Markers, PMID 31383796 (5):
Aqu4, Cnnd1, Glul, Rlbp1, Slc1a3
